Disease: proteasome-associated autoinflammatory syndrome
Species: Homo sapiens
Database: Rat Genome Database disease ontology annotations
Description: An autoinflammatory disease that is characterized by early onset, dermatitis, dysregulation of the immune response and variable features of recurrent fever, joint contractures, lipodystrophy, hepatosplenomegaly, anemia and calcifications.
Identifier: DOID:0060913
Synonyms: proteasome-associated autoinflammatory syndromes; PROTEOSOME-ASSOCIATED AUTOINFLAMMATORY SYNDROME
Parent terms: is a autoinflammatory disease; is a lipodystrophy; is a Hereditary Autoinflammatory Diseases
Child terms with annotated genes: proteasome-associated autoinflammatory syndrome 1 (3); proteosome-associated autoinflammatory syndrome 2 (1); proteosome-associated autoinflammatory syndrome 4 (1); proteosome-associated autoinflammatory syndrome 3 (1); proteosome-associated autoinflammatory syndrome 5 (1); PROTEASOME-ASSOCIATED AUTOINFLAMMATORY SYNDROME 6 (1)
Evidence codes: IAGP association of genotype and phenotype

Genes annotated directly (1):
- PSMB8 (proteasome 20S subunit beta 8): IAGP from ClinVar PMID:16199547; IAGP from ClinVar PMID:17576681; IAGP from ClinVar PMID:21129723; 5 more

Further genes annotated to more specific terms (6):
- PSMG2 (proteasome assembly chaperone 2)
- PSMB9 (proteasome 20S subunit beta 9)
- PSMB10 (proteasome 20S subunit beta 10)
- POMP (proteasome maturation protein)
- PSMA3 (proteasome 20S subunit alpha 3)
- PSMB4 (proteasome 20S subunit beta 4)
